Organism: Homo sapiens
Source: Harmonizome dataset MiRTarBase microRNA Targets
Set type: microRNA
Association: target gene-microRNA associations from low-throughput or high-throughput microRNA targeting studies
Measurement: association by data aggregation

Genes (98):
- ACTN4 (actinin alpha 4)
- ADCY6 (adenylate cyclase 6)
- ADNP2 (ADNP homeobox 2)
- ADSS2 (adenylosuccinate synthase 2)
- ALKBH5 (alkB homolog 5, RNA demethylase)
- APPL1 (adaptor protein, phosphotyrosine interacting with PH domain and leucine zipper 1)
- ARHGEF2 (Rho/Rac guanine nucleotide exchange factor 2)
- ATXN1 (ataxin 1)
- B4GALT3 (beta-1,4-galactosyltransferase 3)
- BAG4 (BAG cochaperone 4)
- BCL2 (BCL2 apoptosis regulator)
- CAMTA1 (calmodulin binding transcription activator 1)
- CDKN1A (cyclin dependent kinase inhibitor 1A)
- CDON (cell adhesion associated, oncogene regulated)
- CGGBP1 (CGG triplet repeat binding protein 1)
- CHML (CHM like Rab escort protein)
- CNNM3 (cyclin and CBS domain divalent metal cation transport mediator 3)
- CNOT6 (CCR4-NOT transcription complex subunit 6)
- DDIT3 (DNA damage inducible transcript 3)
- DEK (DEK proto-oncogene)
- DYNC1H1 (dynein cytoplasmic 1 heavy chain 1)
- ECT2 (epithelial cell transforming 2)
- EDEM1 (ER degradation enhancing alpha-mannosidase like protein 1)
- EEF1A1 (eukaryotic translation elongation factor 1 alpha 1)
- EFNB2 (ephrin B2)
- EIF4G1 (eukaryotic translation initiation factor 4 gamma 1)
- EVI5 (ecotropic viral integration site 5)
- FAM171A1 (family with sequence similarity 171 member A1)
- FBXO21 (F-box protein 21)
- FLII (FLII actin remodeling protein)
- FOXO1 (forkhead box O1)
- FOXO3 (forkhead box O3)
- FRS2 (fibroblast growth factor receptor substrate 2)
- GAPDH (glyceraldehyde-3-phosphate dehydrogenase)
- GTF2A1 (general transcription factor IIA subunit 1)
- HMGCS1 (3-hydroxy-3-methylglutaryl-CoA synthase 1)
- HNRNPA1 (heterogeneous nuclear ribonucleoprotein A1)
- HNRNPDL (heterogeneous nuclear ribonucleoprotein D like)
- HOXA9 (homeobox A9)
- HTR1B (5-hydroxytryptamine receptor 1B)
- ITPR3 (inositol 1,4,5-trisphosphate receptor type 3)
- JAZF1 (JAZF zinc finger 1)
- KDELR1 (KDEL endoplasmic reticulum protein retention receptor 1)
- KLHL15 (kelch like family member 15)
- KRAS (KRas proto-oncogene, GTPase)
- MED1 (mediator complex subunit 1)
- MGST1 (microsomal glutathione S-transferase 1)
- MOXD1 (monooxygenase DBH like 1)
- MTHFD2L (methylenetetrahydrofolate dehydrogenase (NADP+ dependent) 2 like)
- NHLRC3 (NHL repeat containing 3)
- NIPA1 (NIPA magnesium transporter 1)
- NKIRAS2 (NFKB inhibitor interacting Ras like 2)
- OTULIN (OTU deubiquitinase with linear linkage specificity)
- PAQR4 (progestin and adipoQ receptor family member 4)
- PGAM1 (phosphoglycerate mutase 1)
- PHF19 (PHD finger protein 19)
- PLPBP (pyridoxal phosphate binding protein)
- PMS2 (PMS1 homolog 2, mismatch repair system component)
- POLR1F (RNA polymerase I subunit F)
- POMP (proteasome maturation protein)
- PON2 (paraoxonase 2)
- PPP1R12A (protein phosphatase 1 regulatory subunit 12A)
- PRDM16 (PR/SET domain 16)
- PRKAR1A (protein kinase cAMP-dependent type I regulatory subunit alpha)
- PRKCE (protein kinase C epsilon)
- PRMT5 (protein arginine methyltransferase 5)
- PROK2 (prokineticin 2)
- RAB5B (RAB5B, member RAS oncogene family)
- REEP3 (receptor accessory protein 3)
- RELA (RELA proto-oncogene, NF-kB subunit)
- RLF (RLF zinc finger)
- RPS29 (ribosomal protein S29)
- SCARB1 (scavenger receptor class B member 1)
- SGK3 (serum/glucocorticoid regulated kinase family member 3)
- SLAIN1 (SLAIN family member 1)
- SLC25A46 (solute carrier family 25 member 46)
- SLC39A1 (solute carrier family 39 member 1)
- SMIM12 (small integral membrane protein 12)
- SNX16 (sorting nexin 16)
- SNX7 (sorting nexin 7)
- SPIN4 (spindlin family member 4)
- SRXN1 (sulfiredoxin 1)
- SUPT4H1 (SPT4 homolog, DSIF elongation factor subunit)
- SYNGR2 (synaptogyrin 2)
- TAOK1 (TAO kinase 1)
- TENT4B (terminal nucleotidyltransferase 4B)
- TERF2 (telomeric repeat binding factor 2)
- THAP9 (THAP domain containing 9)
- TMPO (thymopoietin)
- TRIM4 (tripartite motif containing 4)
- TSPAN14 (tetraspanin 14)
- UBE2N (ubiquitin conjugating enzyme E2 N)
- XIAP (X-linked inhibitor of apoptosis)
- YTHDC2 (YTH N6-methyladenosine RNA binding protein C2)
- YWHAG (tyrosine 3-monooxygenase/tryptophan 5-monooxygenase activation protein gamma)
- ZC3H15 (zinc finger CCCH-type containing 15)
- ZMIZ1 (zinc finger MIZ-type containing 1)
- ZYX (zyxin)

Gene set: hsa-miR-96-5p
Link: http://mirtarbase.mbc.nctu.edu.tw/php/detail.php?mirtid=MIRT001087
